Set: layer 2 of AOD cortex
Species: Mus musculus
Database: Enrichr library Allen Brain Atlas
Set type: genes expressed above or below the brain average in a brain structure
Resource: http://www.brain-map.org/

Up-regulated or higher (301):
Tmprss15, Spata22, Kif18b, Tpmt, Zscan21, Efna4, C1ORF146, Bhmt2, Crb1, Sult6b1, Trim40, Mybl1, Hes1, Fbln2, Zfyve21, Gprc5a, Agbl2, Kcnj2, Plac8l1, Akap14, Vgll2, C9ORF116, Ripk4, Ints2, Cdh16,
Ninj2, Tfap2e, OR1L6, Prdm1, Kel, Sox11, Tgm6, Tatdn3, Cyb561d1, Lcn6, Nemp2, Upf3b, Shc4, Rapsn, Osr2, Dnajc5g, Inhba, Pla2g4c, Neil2, Cidea, LOC730159, Aurkc, Slc67a2, Or1q1, Cr2,
Golga4, Prps1l1, Abcc12, Cd300lf, Lcn2, Btnl2, Foxa3, Or1b1, Rab44, Nhlrc2, Eri1, Gal3st2, Psapl1, Slc6a19, Ptprh, Klk9, Lipt1, Steap3, Serpina5, Srd5a1, Trpm1, Slc22a14, Tdrd6, Prc1, Sap18,
Or52l1, Neurog3, Ptger2, Slc7a7, Bpifb6, Ppara, Hnf4g, Ccnd2, Snapc5, Zp3, CHST6, Pemt, Ces5a, Lrp5, Plin1, Klhl31, Slc11a1, Has2, Dcstamp, Noxa1, Six5, Ptpn1, Gen1, S100g, Or10c1,
Alkbh4, HIST2H3A, Tmem179b, Bst1, LTO1, Or10a2, Lmln, Casp4, Nr5a1, Trim21, Bpifa2, Slc13a2, Ftmt, Fam120c, Otx1, Oxtr, Hnf1a, Tshb, Dpys, Dntt, Figla, ZNF595, Htr7, Myot, Bub1b,
Dpp4, Psma8, Igbp1, Sema4d, Tmem52, Fabp4, Spag11b, C1qtnf6, Ap1m2, Acot4, Pbk, Tff3, Snapc2, Pdgfc, Selp, Calcrl, Cdk18, Rnf183, Ikzf4, Kank1, Sox4, Dedd, Cpvl, Slc16a5, Gng4,
Tmem181a, Mall, Dynlt4, Tchhl1, Kiss1, Paox, Fgfr4, Emp1, Nectin1, Tmem54, Crls1, Rasa2, Cd300ld, Gngt1, OR7C1, Il1rn, Nphs2, Fgfrl1, Dusp2, Nphs1, Wnt5b, Gltpd2, Rab3d, Gatc, Bace2,
Bcl2a1a, Foxm1, Ankrd17, Arsi, Cytip, Rbm11, Taf12, Zbtb33, Rnasel, Ncapg2, Wdr25, Or13j1, Nr2e1, Pglyrp3, Lrfn3, Magohb, Glod5, Ankrd1, Igsf1, Lin54, Pdia2, Lrr1, Il36b, Liph, Pnma5,
Trip13, Ciao2a, Nasp, Chst9, Nhlrc3, Myo1g, C1ORF162, Cpb2, Agbl3, Rassf10, Cpsf4l, Prom1, Med11, Gabrr1, Rac2, Pum1, Nphp1, Mettl27, Cngb3, Prpsap1, Pyy, Chsy1, Cox15, Zbtb39, Pcdhb5,
Atm, Or2v2, Prr15l, Il5, Slco4c1, Cnga1, C1ORF52, CYP21A2, Chmp6, Nlrp9b, Acvr2b, Adam20, Selenov, Arhgef16, Slc12a1, Mmp21, Tmem40, Mctp1, Trem1, Crx, Gpr65, Il1a, Ccl5, Bpi, Prim1,
Casp9, Gadd45g, Prf1, Eef1akmt2, Or56a3, Dcx, Vcl, Clec1a, Dnajb9, Ggps1, Osmr, Gdf15, Asb7, Ggcx, Npc1l1, Zkscan17, Cpa5, Rorc, Lyzl1, Bpifb4, Fzd10, Foxi3, Rps27l, Hcrtr2, Il20rb,
Kank3, Alas2, Kif26a, Gjb4, Clec7a, Neurod4, C10ORF128, Dmrta1, Slc35f2, Fgf4, Uxt, Entpd8, TAS2R10, Tfpi2, Dhrs9, Gpr141, Ehf, Dtymk, Or52b2, Dclre1c, Rhag, Tlr2, Ydjc, Ndst4, Ppfibp1,
Gata1

Down-regulated or lower (300):
Bmp15, Lamb2, TAS2R4, Sdsl, Or4m1, Dcxr, LOC100130301, Ephb4, Sntn, Bend6, Dsn1, Ripply2, Hcn2, Epha1, Akap12, St8sia4, Slc29a1, Capn13, Btd, Arl6ip4, Ofd1, C1ORF194, Gsto2, Exosc4, Nid2,
Cfap57, Lat, Tmem126b, Irx1, Col15a1, Prss42, Nlrc3, Stard9, Abhd15, Tekt4, Ttc21a, Vsig8, Eif1b, Aga, Lox, Galr1, Epha8, C6ORF211, Orc3, Mmp8, Myl2, Rabl2, Cbln1, Tat, Agmat,
Slc1a6, Morn2, Tns2, Tmem208, Pex7, Spata4, Iqub, ZNF35, Npbwr1, Rhod, Mrpl47, Mad2l1bp, Plaat3, Syt8, Inpp5f, H2az2, Prodh2, Ccnd3, Nop53, Nodal, M6pr, Vat1l, Etfa, Ube2i, Megf11,
Aspg, Txlng, Creb3l1, Sncg, Pnpla2, Spag4, C17ORF53, Pno1, Spatc1, Bloc1s1, Kif9, Plcb4, Timm17b, Foxb1, Tmem154, KIAA1751, Clcn6, Slc5a9, Ccdc137, Fam89b, Ube2f, Stil, Slc16a6, Ube2d2a, Nfkbie,
Hspb8, Efemp2, Angpt4, Rnf115, Il33, Cdk5, Mcc, Arhgef40, Cysltr1, Wwtr1, Fbn2, Stat5a, Hes7, Styk1, Ltf, Or51s1, Cep350, Il7r, Rabep2, Cables1, Cops9, Nexn, Abat, Washc4, Rbms3,
Cubn, Hscb, Lrguk, Cpt1a, Dpy19l4, Dhrs7c, Iqcg, Ccdc68, Slc11a2, Phospho2, Ciao1, Fbxw8, Gpr87, Itk, Fbln1, Kctd5, Recql4, Elovl1, Nup37, Lamtor2, Pals1, Gckr, Mpp4, Arrdc1, Ercc6l,
Il12rb1, Scn9a, Cxcr6, Ak8, Tyrp1, Ankrd55, Fam76b, Zfp512, Tsc22d4, Ephb2, Gabrq, Ppox, Dsg3, Gbp4, Htr1b, Hgsnat, Magee2, Osbpl9, Apcs, Scarf1, Ptprcap, Nxn, Stat1, Ggn, Foxl1,
Fshb, Wfdc9, A1bg, Zfp609, Atg10, C16ORF70, Tnrc6a, Dus4l, Ampd2, Ptgds, Clic6, Mrap2, Lrrcc1, Esrp2, Fnta, Znrf4, Tspan10, Taf13, Igfals, CYP4A22, Elovl5, Ltbp3, Ucp3, Espnl, Commd5,
Eci2, Evpl, Agtr2, F2r, Marchf2, Tmprss4, Lrrc39, Il16, Ankrd24, C12ORF66, Hcrtr1, Aldoc, Impg1, Hmx3, Lum, Slc4a2, Otx2, Yipf2, Ciita, Kank2, ZNF334, C21ORF62, Ifng, Dcn, Il6st,
Rbm47, Zdhhc20, Ube2l6, Nxt2, Atp4a, Crebl2, Ldlr, Nek11, Olig3, Il1r1, Trim28, Arhgap9, Dynlt5, Fam149a, Foxo4, Cdh3, Etfrf1, Sfxn4, Gpr108, Fntb, Grk1, Emb, Atp13a4, Rbpms2, Apeh,
Cstb, Erbb2, Rdm1, Rcan3, Snx31, Retsat, Fbxo40, C2cd2, Glrx5, Wrn, Tmem207, Adpgk, Trmt112, Entpd3, Flnb, ZNF566, Hpn, Heatr6, Galm, Stap2, Adprhl1, Hes6, Gfra4, Zfp521, Blmh,
Clcn5, Olfm4, Gjd4, Pakap, Ccdc54, Ptpn18, Notch4, Prr15, Spast, Pparg, Gjd3, Whrn, Ncr1, Kank4, Hapln4, Grhpr, Stard10, Mtrr, Atmin, Actl9, Greb1, Letmd1, As3mt, Ears2, Prkd1
